Organism: Homo sapiens
Source: Harmonizome dataset HPO Gene-Disease Associations
Set type: phenotype
Association: gene-phenotype associations by mapping disease genes to disease phenotypes
Measurement: association by data aggregation

Genes (17):
- NR3C2 (nuclear receptor subfamily 3 group C member 2)
- CASR (calcium sensing receptor)
- CYP11B2 (cytochrome P450 family 11 subfamily B member 2)
- KCNJ10 (potassium inwardly rectifying channel subfamily J member 10)
- CYP11B1 (cytochrome P450 family 11 subfamily B member 1)
- SCNN1G (sodium channel epithelial 1 subunit gamma)
- SCNN1A (sodium channel epithelial 1 subunit alpha)
- CLCNKB (chloride voltage-gated channel Kb)
- KCNJ1 (potassium inwardly rectifying channel subfamily J member 1)
- KCNJ5 (potassium inwardly rectifying channel subfamily J member 5)
- SLC26A3 (solute carrier family 26 member 3)
- SLC12A1 (solute carrier family 12 member 1)
- AVPR2 (arginine vasopressin receptor 2)
- CACNA1D (calcium voltage-gated channel subunit alpha1 D)
- SCNN1B (sodium channel epithelial 1 subunit beta)
- SLC12A3 (solute carrier family 12 member 3)
- HSD11B2 (hydroxysteroid 11-beta dehydrogenase 2)

Gene set: abnormality of renin-angiotensin system
An abnormality of the renin-angiotensin system. (Human Phenotype Ontology, HP_0000847)
Link: http://compbio.charite.de/hpoweb/showterm?id=HP:0000847
